Organism: Homo sapiens
Source: Human Phenotype Ontology gene annotations

Genes with this phenotype in their diseases (4):
- RNU6ATAC (RNA, U6atac small nuclear): Mendez-Johnson immunoneurologic syndrome (OMIM:621585, 1/1)
- ARID2 (AT-rich interaction domain 2): Coffin-Siris syndrome 6 (OMIM:617808, 1/1)
- CYP11A1 (cytochrome P450 family 11 subfamily A member 1): Inherited isolated adrenal insufficiency due to partial CYP11A1 deficiency (ORPHA:289548, very frequent); 46,XY difference of sex development-adrenal insufficiency due to CYP11A1 deficiency (ORPHA:168558, very frequent)
- WSB2 (WD repeat and SOCS box containing 2): Luo-Agrawal neurodevelopmental syndrome (OMIM:621552, 1/1)

Phenotype: Induced vaginal delivery
Vaginal delivery following induction of labor, a procedure used to stimulate uterine contractions during pregnancy before labor begins on its own.
Identifier: HP:0030369
Parent terms: is a Abnormal delivery
